Organism: Homo sapiens
Source: GenCC gene-disease validity submissions

Genes (13):
- MNX1 (motor neuron and pancreas homeobox 1): strong (autosomal recessive, Genomics England PanelApp)
- CD274 (CD274 molecule): limited (autosomal recessive, Ambry Genetics)
- AGPAT2 (1-acylglycerol-3-phosphate O-acyltransferase 2): limited (autosomal recessive, Genomics England PanelApp)
- GATA4 (GATA binding protein 4): strong (autosomal dominant, Genomics England PanelApp)
- GATA6 (GATA binding protein 6): strong (autosomal dominant, Genomics England PanelApp)
- ABCC8 (ATP binding cassette subfamily C member 8): strong (semidominant, PanelApp Australia) PMID:32027066
- IL2RA (interleukin 2 receptor subunit alpha): strong (autosomal recessive, Genomics England PanelApp)
- EIF2B1 (eukaryotic translation initiation factor 2B subunit alpha): strong (autosomal dominant, PanelApp Australia) PMID:31882561
- TMEM167A (transmembrane protein 167A): limited (autosomal recessive, Ambry Genetics); moderate (autosomal recessive, LiferaOmics) PMID:40924476
- ONECUT1 (one cut homeobox 1): strong (autosomal recessive, G2P) PMID:34663987 PMID:37639628; strong (autosomal recessive, PanelApp Australia) PMID:10825208 PMID:34663987
- SLC2A2 (solute carrier family 2 member 2): strong (autosomal recessive, Genomics England PanelApp)
- BSCL2 (BSCL2 lipid droplet biogenesis associated, seipin): strong (autosomal recessive, Genomics England PanelApp)
- NKX2-2 (NK2 homeobox 2): strong (autosomal recessive, Genomics England PanelApp)

Disease: neonatal diabetes mellitus
Identifier: MONDO:0016391
